GO Biological Process 2018
Organism: Saccharomyces cerevisiae
Source: YeastEnrichr
Each entry lists genes annotated to a Gene Ontology biological process.

CLF1: ELG1, CDC45, DPB2, DPB3, DPB4
positive regulation of transcription from RNA polymerase II promoter in response to amino acid starvation (GO:0061412): SNF2, SWI1, SNF12, MSN2, MSN4
hydrogen peroxide metabolic process (GO:0042743): CTT1, LPD1, TSA2, TSA1, AHP1, CTA1, CCP1
endonucleolytic cleavage to generate mature 3'-end of SSU-rRNA from (SSU-rRNA, 5.8S rRNA, LSU-rRNA) (GO:0000461): RPS21B, RPS21A, TSR1, RPS0A, RPS0B
positive regulation of nuclear-transcribed mRNA catabolic process, deadenylation-dependent decay (GO:1900153): RPB7, MPT5, RPS28B, RPS28A, EDC3
positive regulation of endodeoxyribonuclease activity (GO:0032079): SAW1, RAD54, VTS1, SRS2, SSC1
response to copper ion (GO:0046688): CUP1-2, CUP1-1, CUP2, FET3, YCR102C
protein processing involved in protein targeting to mitochondrion (GO:0006627): MAS2, MAS1, QCR2, OCT1, IMP1, IMP2
negative regulation of cell aging (GO:0090344): SSA2, NSI1, TSA1, SSA1, RTG2
hexose mediated signaling (GO:0009757): SNF3, RGT2, GPR1, YCK1, GPB1, GPA2, YCK2, GPB2
glucose mediated signaling pathway (GO:0010255): SNF3, RGT2, GPR1, YCK1, GPB1, GPA2, YCK2, GPB2
threonine biosynthetic process (GO:0009088): THR4, THR1, HOM2, HOM3, HOM6
negative regulation of TOR signaling (GO:0032007): HSF1, NPR2, NPR3, IML1, GCN2, GCN1
pentose-phosphate shunt, oxidative branch (GO:0009051): GND1, SOL3, SOL4, GND2, SOL1, SOL2, ZWF1
protein localization to cell cortex (GO:0072697): SUR7, CDC24, PIL1, ELM1, HSL1, ABP1
translational frameshifting (GO:0006452): HYP2, SSZ1, ANB1, ZUO1, SSB1, SSB2
'de novo' cotranslational protein folding (GO:0051083): SSZ1, BTT1, ZUO1, SSB1, SSB2, EGD1, EGD2
RNA polymerase III transcriptional preinitiation complex assembly (GO:0070898): BRF1, SUB1, NHP6B, NHP6A, SPT15, BDP1
regulation of COPII vesicle coating (GO:0003400): SEC23, SEC12, SED4, SAR1, PEF1, NEL1
RNA import into nucleus (GO:0006404): SIS1, SSA2, YDJ1, RNA1, MTR10
regulation of mating type switching (GO:0031494): SNF2, SWI5, SWI3, SWI1, MCM1
regulation of transcription from RNA polymerase II promoter in response to oxidative stress (GO:0043619): YAP1, STB5, SCH9, SKN7, SNT2, YRR1, SOD1
regulation of sphingolipid biosynthetic process (GO:0090153): ORM2, ORM1, NPR1, YPK1, SCH9, SWE1, TSC3, TOR1
cellular potassium ion homeostasis (GO:0030007): TRK2, TRK1, TOK1, MDM38, CRZ1, NHA1
positive regulation of cytoplasmic mRNA processing body assembly (GO:0010606): PAN3, PKH2, PKH1, CAF20, PKC1
pyrimidine ribonucleoside biosynthetic process (GO:0046132): URA8, URA7, URA10, URA5, URA3
barbed-end actin filament capping (GO:0051016): CAP2, CAP1, AIM3, BNR1, AIP1, TWF1, BNI1, ABP1
positive regulation of transcription from RNA polymerase II promoter by pheromones (GO:0007329): KAR4, PCC1, SUB1, PLP2, PLP1, CRZ1, STE12
calcium ion transport (GO:0006816): ECM7, CCH1, GDT1, VNX1, MID1, VCX1, PMR1, PMC1
potassium ion transport (GO:0006813): MDM38, ENA1, VNX1, ENA2, MRX19, YLH47
sodium ion transport (GO:0006814): NHX1, ENA1, VNX1, ENA2, ENA5, NHA1
DNA replication-dependent nucleosome assembly (GO:0006335): RTT106, ASF1, RLF2, CAC2, MSI1
dolichol-linked oligosaccharide biosynthetic process (GO:0006488): DIE2, ALG9, ALG7, ALG14, ALG13, ALG12, DFG10, DPM1
global genome nucleotide-excision repair (GO:0070911): ELC1, ABF1, DOT1, RTF1, HHT2, HHT1, PAF1
chitin biosynthetic process (GO:0006031): PCM1, SHC1, BNI4, CRZ1, CHS2
protein autoubiquitination (GO:0051865): CDC34, RSP5, PEX4, HRD1, DMA1, DMA2, MND2
hydrogen peroxide catabolic process (GO:0042744): CTT1, TSA2, TSA1, AHP1, CTA1, CCP1
signal peptide processing (GO:0006465): SEC11, PCP1, YPF1, SPC3, YTA12, SPC1, SPC2, AFG3
neutral amino acid transport (GO:0015804): PUT4, NPR2, MUP1, AVT3, AVT1, YCT1
regulation of intracellular pH (GO:0051453): YPR003C, BOR1, NHX1, YHC3, PMA2, PMA1, PFK2, PFK1
